vdac1
Homo sapiens, Harmonizome dataset GeneRIF Biological Term Annotations

voltage-dependent anion channel 1. This gene encodes a voltage-dependent anion channel protein that is a major component of the outer mitochondrial membrane. The encoded protein facilitates the exchange of metabolites and ions across the outer mitochondrial membrane and may regulate mitochondrial functions. This protein also forms channels in the plasma membrane and may be involved in transmembrane electron transport. Alternate splicing results in multiple transcript variants. Multiple pseudogenes of this gene are found on chromosomes 1, 2 3, 6, 9, 12, X and Y.[provided by RefSeq, Sep 2010] (NCBI Entrez Gene Database, 7416)

Set type: biological term
Association: gene-biological term associations from literature-supported statements describing functions of genes
Measurement: association by literature curation

Genes (20):
- AMBP (alpha-1-microglobulin/bikunin precursor)
- BAK1 (BCL2 antagonist/killer 1)
- BAX (BCL2 associated X, apoptosis regulator)
- BCL2L1 (BCL2 like 1)
- CNTNAP1 (contactin associated protein 1)
- COL18A1 (collagen type XVIII alpha 1 chain)
- DYNLT1 (dynein light chain Tctex-type 1)
- HK1 (hexokinase 1)
- HK2 (hexokinase 2)
- KMT2C (lysine methyltransferase 2C)
- MAP4 (microtubule associated protein 4)
- MTOR (mechanistic target of rapamycin kinase)
- NEK1 (NIMA related kinase 1)
- PTPRC (protein tyrosine phosphatase receptor type C)
- SLC25A6 (solute carrier family 25 member 6)
- SNCA (synuclein alpha)
- STAR (steroidogenic acute regulatory protein)
- TSPO (translocator protein)
- VDAC1 (voltage dependent anion channel 1)
- VDAC3 (voltage dependent anion channel 3)
